H3K4ac_IMR90 (part 2 of 2)
Homo sapiens, Harmonizome dataset Roadmap Epigenomics Histone Modification Site Profiles

Set type: histone modification site profile
Association: gene-histone modification site profile associations by modification of histone near gene in cell or tissue
Measurement: histone DNA-binding by ChIP-seq

Genes, continued:
MYO9A, MYPOP, MYSM1, MZT2A, N4BP2L2, NAA16, NAA30, NAA35, NAA38, NAA50, NAA60, NAALADL2, NAB1, NABP1, NAGLU, NAGPA, NALCN, NALF1, NAMPT, NANP, NAP1L4, NAPEPLD, NAPRT, NAT10, NAT9,
NAXE, NBAS, NBEAL1, NBR2, NCAPD2, NCAPG, NCAPH, NCAPH2, NCBP2, NCOA4, NCOA6, NCOA7, NCSTN, NDC80, NDE1, NDOR1, NDUFA10, NDUFA12, NDUFA13, NDUFA2, NDUFA5, NDUFA7, NDUFA9, NDUFAB1, NDUFAF1,
NDUFAF2, NDUFAF4, NDUFAF6, NDUFB1, NDUFB11, NDUFB3, NDUFB5, NDUFB6, NDUFB8, NDUFB9, NDUFC2, NDUFC2-KCTD14, NDUFS1, NDUFS2, NDUFS3, NDUFS5, NDUFV3, NEAT1, NECAP1, NECAP2, NEDD1, NEDD4, NEK11, NEK4, NEK7,
NELFB, NELFCD, NEMF, NEMP2, NEO1, NFATC2, NFATC3, NFIL3, NFKBIZ, NFRKB, NFU1, NFX1, NFXL1, NFYA, NGLY1, NGRN, NHLRC1, NHLRC2, NHLRC3, NICN1, NID1, NIF3L1, NIFK, NINL, NIP7,
NIPA2, NIPAL3, NIPBL, NISCH, NIT1, NKAPD1, NKAPL, NKRF, NLE1, NLN, NLRP1, NLRP14, NME1, NME1-NME2, NME6, NME7, NMI, NMNAT1, NMRAL2P, NNT, NOAZFP, NOC3L, NOCT, NOL10, NOL11,
NOL7, NOL8, NOLC1, NONO, NOP14, NOP16, NOP2, NOP56, NOP58, NOP9, NOTCH2, NOX5, NPAT, NPHP3, NPHP3-ACAD11, NPHP3-AS1, NPM1, NR1H3, NR2C2, NRBF2, NRDC, NRF1, NRIP1, NSMAF, NSMCE1,
NSMCE2, NSRP1, NSUN3, NT5C, NT5C3B, NT5DC2, NUBPL, NUDCD1, NUDCD3, NUDT12, NUDT16, NUDT18, NUDT2, NUDT21, NUDT22, NUDT4, NUDT4B, NUF2, NUFIP1, NUMA1, NUMBL, NUP133, NUP155, NUP160, NUP188,
NUP210L, NUP214, NUP35, NUP42, NUP43, NUP54, NUP58, NUP85, NUP93, NUP98, NUPR1, NVL, NXT1, OAF, OAS3, OBI1, OBSL1, ODAD2, ODAD4, ODC1, ODF2L, ODR4, OFD1, OGFOD1, OGFOD2,
OGFR, OGFRL1, OGT, OPA3, OPTN, OR2F2, OR51T1, OR51V1, ORAI2, ORC1, ORC4, ORC5, ORC6, ORMDL1, ORMDL2, OSBPL10, OSBPL11, OSBPL1A, OSBPL8, OSGEPL1, OSMR, OSR1, OSTF1, OTUD5, OXA1L,
OXLD1, OXTR, P2RX6, P3H4, P4HTM, PA2G4, PAAF1, PABIR1, PACS1, PACS2, PAFAH1B1, PAICS, PAK1IP1, PALB2, PALS1, PAM, PAN2, PAN3, PANK1, PANK3, PAPOLG, PAPSS1, PAQR8, PARL, PARN,
PARP10, PARP11, PARP14, PARP3, PARP4, PARP9, PARPBP, PARVA, PATJ, PATL1, PAWR, PBXIP1, PCBD2, PCBP1, PCCA, PCDH7, PCDHGA7, PCED1A, PCF11, PCGF6, PCK2, PCNA-AS1, PCOLCE, PCSK7, PCYOX1,
PCYT1A, PDAP1, PDCD11, PDCD2L, PDCD4, PDCD5, PDCD6IP, PDCD7, PDCL3, PDE7A, PDE7B, PDGFD, PDHB, PDIA3, PDIA5, PDP1, PDSS1, PDSS2, PDXDC1, PEF1, PELP1, PEMT, PEPD, PES1, PEX1,
PEX11G, PEX12, PEX13, PEX39, PEX5, PEX7, PFDN2, PFKM, PFN1, PFN4, PGAM1, PGAM5, PGAP2, PGAP3, PGAP4, PGBD4, PGGT1B, PGM1, PGM2L1, PGRMC2, PHACTR4, PHAF1, PHF20L1, PHF21A, PHF5A,
PHF7, PHF8, PHKG2, PHTF1, PIAS3, PIBF1, PICALM, PICK1, PIF1, PIGB, PIGF, PIGG, PIGK, PIGM, PIGN, PIGP, PIGT, PIGW, PIGY, PIH1D1, PIH1D2, PIK3C3, PIK3CA, PIK3R2, PIK3R3,
PIK3R4, PIP4K2A, PIP4P2, PITHD1, PITPNB, PJA2, PKD1, PKD2L2, PKIB, PKM, PKMYT1, PKP3, PLA2G4C, PLAC1, PLAG1, PLCE1, PLCXD2, PLD1, PLD3, PLEK2, PLEKHA3, PLEKHB2, PLEKHM3, PLEKHN1, PLOD2,
PLOD3, PLPBP, PLPP1, PLS1, PMM2, PNN, PNPO, PNPT1, PNRC1, POC5, POGK, POLD3, POLDIP2, POLE2, POLE3, POLE4, POLH, POLI, POLK, POLR1C, POLR1H, POLR2F, POLR2K, POLR2M, POLR3C,
POLR3G, POLRMT, POM121C, POMZP3, PON2, POP4, POP5, POPDC1, POPDC1-AS1, POPDC3, PORCN, POU6F1, PPAN, PPAN-P2RY11, PPARG, PPAT, PPCS, PPHLN1, PPIB, PPID, PPIE, PPIEL, PPIG, PPIH, PPIL2,
PPIL4, PPM1D, PPME1, PPP1CA, PPP1CC, PPP1R12A, PPP1R12C, PPP1R14B, PPP1R15B, PPP1R1C, PPP1R37, PPP1R3F, PPP1R9B, PPP2CA, PPP2R1A, PPP2R2A, PPP2R3C, PPP2R5E, PPP3CC, PPP4R2, PPP4R3A, PPP4R3B, PPWD1, PQBP1, PRCC,
PRDM10, PRDM10-DT, PRDM2, PRDM5, PRDM8, PRDX1, PRDX4, PRECSIT, PRELID3B, PREP, PREPL, PRH1-PRR4, PRICKLE1, PRKACA, PRKACB, PRKAG1, PRKD1, PRKRIP1, PRMT2, PRMT3, PRMT5, PRMT7, PRMT9, PRORSD1P, PROS1,
PROSER1, PRPF3, PRPF31, PRPF38B, PRPF39, PRPF4, PRPF40A, PRPF40B, PRR12, PRR13, PRR16, PRR19, PRR34, PRRC2C, PRRG2, PRSS23, PRXL2A, PSKH1, PSMA2, PSMA3, PSMA4, PSMA6, PSMB2, PSMB6, PSMC1,
PSMC3, PSMC3IP, PSMC5, PSMC6, PSMD12, PSMD13, PSMD14, PSMD4, PSMD5, PSMD6, PSMD7, PSMD9, PSME3, PSME3IP1, PSPC1, PSRC1, PTCD2, PTDSS1, PTEN, PTER, PTGER2, PTGR1, PTGS2, PTK2B, PTMS,
PTOV1, PTPA, PTPMT1, PTPN13, PTPN21, PTPN22, PTPN23, PTPN4, PTPN9, PTRH2, PUF60, PUS3, PUS7L, PWP1, PXDC1, PYGL, PYROXD2, QARS, QRSL1, QSER1, R3HCC1, R3HCC1L, R3HDM4, RAB10, RAB11FIP3,
RAB12, RAB13, RAB18, RAB1A, RAB21, RAB23, RAB2B, RAB3GAP2, RAB4B, RAB4B-EGLN2, RAB5A, RAB5IF, RAB6A, RAB7A, RABEP2, RABEPK, RABGGTA, RABL2A, RACGAP1, RAD17, RAD18, RAD21-AS1, RAD21L1, RAD51, RAD51AP1,
RAD51C, RAD54B, RAD9A, RAD9B, RALBP1, RALGPS2, RAMAC, RAN, RANBP1, RANBP2, RANBP6, RANGAP1, RANGRF, RAP1A, RAP1GDS1, RAP2C, RAPGEF6, RASA2, RAVER1, RB1, RB1CC1, RBBP4, RBBP5, RBCK1, RBFA,
RBFOX2, RBKS, RBL2, RBM10, RBM12B-AS1, RBM18, RBM23, RBM25, RBM26, RBM26-AS1, RBM27, RBM33, RBM34, RBM4, RBM41, RBM48, RBM4B, RBM6, RBM8A, RBMS1, RBMX, RBMX2, RBMXL1, RBPJ, RBPMS,
RBSN, RC3H2, RCAN3, RCAN3AS, RCC2, RCOR3, RDH14, RECQL, RECQL5, REEP5, RELA, RELCH, RETREG3, RETSAT, REV3L, RFC1, RFNG, RFT1, RFTN2, RFWD3, RFX3, RFX7, RFXANK, RGMB, RGS1,
RGS5, RHBDD2, RHOG, RHOJ, RIC8A, RIC8B, RICTOR, RIN1, RIN2, RINT1, RIOK1, RIOK2, RIOK3, RIOX2, RIPK2, RIPOR1, RIPOR2, RLF, RLIG1, RLIM, RMI1, RMP64, RNASEL, RNF11, RNF111,
RNF115, RNF121, RNF123, RNF126, RNF135, RNF139, RNF166, RNF167, RNF19A, RNF2, RNF20, RNF214, RNF215, RNF217-AS1, RNF24, RNF25, RNF34, RNF4, RNF41, RNF7, RNGTT, RNMT, RNPC3, RNPEP, RNU11,
RNU4ATAC, RO60, RPA1, RPAP1, RPAP2, RPAP3, RPE, RPF1, RPF2, RPGRIP1L, RPL10, RPL12, RPL14, RPL17, RPL17-C18orf32, RPL18, RPL22, RPL22L1, RPL23, RPL23A, RPL23AP7, RPL24, RPL29, RPL32P3, RPL34,
RPL35, RPL35A, RPL37, RPL39, RPL5, RPL7A, RPL8, RPL9, RPLP1, RPN2, RPP25L, RPP30, RPP40, RPRD1A, RPRD1B, RPS11, RPS12, RPS13, RPS20, RPS23, RPS25, RPS26, RPS28, RPS3A, RPS6KB2,
RPS7, RPSAP52, RPTOR, RPUSD2, RPUSD4, RRAS, RRM2, RRN3, RRN3P2, RRP15, RRP9, RRS1, RSBN1, RSL1D1, RSPH3, RSPRY1, RTF1, RTL10, RTL6, RTL8B, RTL8C, RTN4IP1, RTRAF, RUFY2, RUFY3,
RUNDC1, RUNX2, RUSC2, RUSF1, RWDD3, RWDD4, RXFP4, RXYLT1, RYBP, S100A13, S100A16, S100PBP, SAAL1, SAE1, SAMD4B, SAMD8, SAMM50, SAMTOR, SAP30BP, SAPCD2, SAR1A, SAR1B, SARS2, SART1, SAT1,
SAT2, SAYSD1, SBDS, SCAF4, SCAF8, SCAMP2, SCARNA2, SCARNA3, SCD, SCFD1, SCFD2, SCLY, SCMH1, SCNM1, SCPEP1, SCRN3, SCYL1, SCYL2, SCYL3, SDF2, SDHAF2, SDHAF4, SDHB, SDHC, SDHD,
SDSL, SEC13, SEC22A, SEC22C, SEC23A, SEC23IP, SEC24A, SEC61B, SEC61G, SEC62, SECISBP2L, SELENOI, SELENOK, SEM1, SEMA3B, SENP1, SENP5, SENP7, SEPSECS, SEPTIN7, SEPTIN7P2, SEPTIN7P9, SERBP1, SERHL2, SERINC1,
SERINC3, SERP1, SERPINB8, SERPINF1, SERTAD2, SESN2, SETD2, SETD4, SETD5, SETDB1, SETX, SF1, SF3B2, SF3B4, SF3B5, SF3B6, SFN, SFPQ, SFR1, SFSWAP, SFT2D1, SFT2D2, SFXN4, SGCZ, SGF29,
SGK3, SGO2, SGSM3, SGTB, SH2B1, SH3BGRL, SH3GLB1, SH3KBP1, SH3TC1, SH3TC2, SHARPIN, SHC3, SHISA5, SHKBP1, SHLD2, SHMT2, SHPRH, SIGMAR1, SIKE1, SIL1, SIRAL1, SIRAL2, SIRPA, SIRT3, SIRT5,
SIRT6, SKAP2, SKIC8, SKP1, SLAIN2, SLC10A3, SLC10A7, SLC11A2, SLC12A6, SLC15A3, SLC15A4, SLC16A13, SLC17A5, SLC19A2, SLC20A2, SLC25A12, SLC25A21, SLC25A32, SLC25A38, SLC25A46, SLC25A51, SLC25A53, SLC26A2, SLC2A12, SLC30A5,
SLC30A6, SLC30A7, SLC30A9, SLC33A2, SLC35A1, SLC35A2, SLC35A3, SLC35A4, SLC35A5, SLC35D1, SLC35E3, SLC35G6, SLC35H1, SLC36A4, SLC38A12, SLC38A4, SLC38A6, SLC38A7, SLC38A9, SLC39A6, SLC39A9, SLC3A2, SLC43A1, SLC45A3, SLC49A4,
SLC4A1AP, SLC50A1, SLC52A2, SLC5A6, SLC66A2, SLC66A3, SLC67A2, SLC71A1, SLC7A6OS, SLC8A1, SLC9A3-OT1, SLC9A8, SLC9B1, SLC9D1, SLFN5, SLIRP, SLIRP-OT1, SLK, SLMO2-ATP5E, SLTM, SLU7, SLX4, SLX9, SMAD2, SMAD5,
SMAP1, SMARCA1, SMARCA5, SMARCAD1, SMC6, SMCHD1, SMCR8, SMDT1, SMG1, SMG7-AS1, SMG8, SMIM10, SMIM11, SMIM12, SMIM13, SMIM15, SMIM26, SMIM43, SMNDC1, SMPD4, SMU1, SMYD3, SMYD4, SMYD5, SNAP23,
SNAP47, SNAPC3, SND1-IT1, SNF8, SNHG1, SNHG11, SNHG12, SNHG28, SNHG4, SNIP1, SNORA16A, SNORA3B, SNORA50C, SNORA7A, SNORD114-21, SNORD114-29, SNORD12C, SNORD1A, SNORD45A, SNORD45C, SNORD46, SNORD50B, SNORD60, SNORD75, SNORD78,
SNORD79, SNPH, SNRNP200, SNRNP27, SNRNP70, SNRPA, SNRPA1, SNRPB, SNRPB2, SNRPC, SNRPD1, SNRPD3, SNRPF, SNRPG, SNTB1, SNUPN, SNW1, SNX13, SNX14, SNX15, SNX19, SNX2, SNX27, SNX3, SNX32,
SNX4, SOAT1, SOCS4, SOCS7, SOD1, SORD, SOS2, SOX12, SOX5, SP110, SP140L, SP2, SPACDR, SPAG16, SPAG5, SPAG5-AS1, SPAG9, SPART-AS1, SPATA2, SPATA20, SPATA24, SPATS2L, SPC24, SPCS1, SPECC1L,
SPESP1, SPG11, SPG21, SPHK1, SPHK2, SPIN2B, SPIN3, SPINDOC, SPNS1, SPPL2B, SPRED3, SPRYD4, SPTSSA, SPTY2D1, SREK1, SREK1IP1, SRGAP2B, SRM, SRP19, SRP68, SRP72, SRPRA, SRRD, SRRM2, SRSF1,
SRSF6, SRSF9, SRXN1, SSB, SSBP2, SSMEM1, SSNA1, SSR4, SSU72, ST13, ST20, ST3GAL2, ST6GALNAC6, ST7-OT4, ST7L, STAM2, STAP2, STARD3, STARD4, STAT2, STBD1, STIL, STIM1, STK24, STK36,
STK38, STK39, STK4, STMP1, STN1, STON1-GTF2A1L, STPG1, STPG2, STRADA, STRAP, STRIP1, STRN3, STT3A, STT3B, STX12, STX16, STX16-NPEPL1, STXBP3, STXBP4, SUCLA2, SUCLG1, SUCLG2, SUCO, SUGP1, SUGP2,
SUGT1, SUGT1P3, SULT1C4, SUMF1, SUMF2, SUPT16H, SUPT20H, SUPT3H, SUPT5H, SUPT6H, SUPT7L, SUPV3L1, SUZ12, SVBP, SVIL, SWAP70, SWI5, SWT1, SYAP1, SYDE1, SYF2, SYMPK, SYNJ2BP, SYNJ2BP-COX16, SYNRG,
SYPL1, SYT11, SYT16, SYVN1, TACO1, TADA2A, TADA3, TAF1, TAF13, TAF1A, TAF1C, TAF2, TAF6L, TANC1, TANGO6, TANK, TAOK1, TAOK3, TAPT1, TARDBP, TARS1, TARS2, TASOR, TATDN1, TBC1D15,
TBC1D22A, TBC1D24, TBC1D32, TBC1D7, TBC1D8B, TBCA, TBCE, TBCK, TBK1, TBL3, TBP, TCAIM, TCEAL7, TCEAL9, TCEANC, TCEANC2, TCERG1, TCF12, TCF25, TCF3, TCF4, TCIRG1, TCN2, TCP11L2, TDP2,
TEAD2, TEAD4, TEC, TECPR2, TEFM, TELO2, TENT2, TENT5A, TERF2, TET2, TEX22, TFEC, TFG, TFIP11, TFPT, TGFBR1, TGIF2, THADA, THAP1, THAP2, THAP4, THAP5, THAP7, THAP8, THEM4,
THG1L, THOC1, THOC2, THRAP3, THSD1P1, THUMPD2, THUMPD3, TIGD1, TIGD2, TIGD5, TIGD6, TIGD7, TIMELESS, TIMM10, TIMM17B, TIMM29, TIMM8B, TIMM9, TIMMDC1, TIPIN, TIPRL, TJP1, TK2, TLK2, TM2D1,
TM2D3, TM6SF2, TM7SF3, TM9SF1, TM9SF2, TM9SF3, TMA7, TMBIM4, TMCC1, TMCO6, TMED1, TMED4, TMEM117, TMEM126A, TMEM126B, TMEM128, TMEM135, TMEM140, TMEM143, TMEM167A, TMEM183A, TMEM183BP, TMEM186, TMEM187, TMEM200B,
TMEM203, TMEM204, TMEM205, TMEM208, TMEM214, TMEM216, TMEM219, TMEM220, TMEM222, TMEM234, TMEM237, TMEM243, TMEM244, TMEM245, TMEM248, TMEM250, TMEM258, TMEM268, TMEM42, TMEM44, TMEM50A, TMEM50B, TMEM52B, TMEM53, TMEM59,
TMEM62, TMEM64, TMEM65, TMEM69, TMEM70, TMEM9, TMEM94, TMEM9B, TMF1, TMLHE, TMPO, TMPPE, TMSB4X, TMUB2, TMX1, TMX2, TMX2-CTNND1, TNFAIP8, TNFRSF14, TNFSF12, TNFSF12-TNFSF13, TNIP2, TNK2, TNKS, TNKS2,
TNPO3, TNRC18, TOB2, TOLLIP, TOMM20, TOMM20L, TOMM22, TOMM34, TOMM5, TOMM6, TOP2B, TOP3A, TOPBP1, TOPORS, TOR1A, TOR1AIP2, TOR4A, TOX, TOX4, TP53, TP53BP2, TPBG, TPD52L2, TPGS2, TPI1P2,
TPP2, TPRKB, TPST2, TPT1, TPX2, TRA2A, TRABD, TRAF1, TRAF4, TRAM1L1, TRAP1, TRAPPC11, TRAPPC12, TRAPPC13, TRAPPC2, TRAPPC2B, TRAPPC4, TRAPPC5, TRAPPC6B, TRIAP1, TRIM11, TRIM13, TRIM23, TRIM25, TRIM35,
TRIM38, TRIM4, TRIM41, TRIM44, TRIM45, TRIM46, TRIM5, TRIM52, TRIM56, TRIM6, TRIM61, TRIP11, TRIP12, TRIP13, TRIP4, TRMO, TRMT10A, TRMT1L, TRMT2A, TRMT44, TRMT5, TRMT61B, TRNAU1AP, TRNT1, TROAP,
TRPC1, TRPC4, TRPM4, TRPM7, TRPT1, TRUB1, TSC1, TSC22D2, TSG101, TSGA10, TSLIG2, TSLIG3A, TSN, TSNAX, TSNAX-DISC1, TSPAN10, TSPAN14, TSPAN31, TSPAN9, TSPYL3, TTC14, TTC27, TTC3, TTC39B, TTC39C,
TTC4, TTC9C, TTI1, TTLL1, TTLL7, TTPAL, TUBA1B, TUBG1, TUBGCP3, TUBGCP4, TUBGCP6, TUFM, TUFT1, TUG1, TUSC3, TUT4, TVP23B, TVP23C, TVP23C-CDRT4, TWF1, TWF2, TWNK, TXNDC11, TXNDC12, TXNDC9,
TXNL1, TYMSOS, TYW2, TYW3, TYW5, U2AF1, UAP1, UBA6, UBAC2-AS1, UBAP2, UBB, UBE2A, UBE2D3, UBE2E1, UBE2G2, UBE2I, UBE2K, UBE2L6, UBE2M, UBE2N, UBE2Q2, UBE2S, UBE2T, UBE3A, UBE3C,
UBE4A, UBE4B, UBFD1, UBL5, UBL7, UBLCP1, UBOX5, UBP1, UBQLN1, UBQLN4, UBXN2A, UBXN4, UBXN8, UCK1, UCKL1, UFC1, UFD1, UFL1, UFM1, UFSP1, UFSP2, UGGT1, UGGT2, UHRF2, ULBP1,
ULK2, UMPS, UNC13D, UNC50, UNC79, UNK, UPF2, UPF3A, UQCC1, UQCR10, UQCR11, UQCRB, UQCRC1, UQCRC2, UQCRQ, URB1, URB1-DT, UROD, UROS, USE1, USF1, USF3, USP1, USP11, USP15,
USP16, USP24, USP28, USP33, USP34, USP4, USP48, USP5, USP51, USP8, USPL1, UTP14A, UTP23, UTP25, UTP3, UTP4, UXS1, VAMP2, VAMP4, VAMP7, VASP, VCL, VCP, VCPKMT, VDAC1,
VDAC3, VEZT, VIM, VIRMA, VIT, VMA12, VMA21, VMAC, VMP1, VNN1, VNN3P, VOPP1, VPS11, VPS13B, VPS28, VPS29, VPS33A, VPS33B, VPS35L, VPS37A, VPS39, VPS4A, VPS4B, VPS50, VPS8,
VPS9D1, VRK2, VTI1A, VTI1B, VWA5A, VWA8, WAPL, WASF2, WASHC2A, WASHC5, WDFY2, WDFY3, WDHD1, WDR11, WDR12, WDR20, WDR24, WDR3, WDR33, WDR35, WDR37, WDR4, WDR43, WDR45B, WDR48,
WDR5, WDR55, WDR5B, WDR6, WDR62, WDR73, WDR75, WDR77, WDR82, WDR89, WDR90, WDSUB1, WFDC1, WFIKKN1, WHAMMP3, WIPF2, WWC2, WWC2-AS2, WWP2, WWTR1, XBP1, XIAP, XKR8, XPA, XPNPEP1,
XPNPEP3, XPO1, XPO4, XPO5, XRCC1, XRCC4, XRCC5, XRCC6, XRN1, XTBD1, YAE1, YARS2, YBEY, YBX1, YES1, YIF1B, YIPF1, YIPF2, YIPF3, YIPF4, YIPF5, YIPF6, YKT6, YLPM1, YOD1,
YPEL3, YTHDC2, YWHAE, YWHAH-AS1, YY1, YY1AP1, ZBED11, ZBTB1, ZBTB20, ZBTB3, ZBTB40, ZBTB43, ZBTB44, ZBTB45, ZBTB47, ZBTB5, ZBTB6, ZBTB7B, ZC2HC1A, ZC2HC1C, ZC3H10, ZC3H13, ZC3H15, ZC3H18, ZC3H3,
ZC3H6, ZC3H7A, ZC3HC1, ZCCHC10, ZCCHC17, ZCCHC8, ZCCHC9, ZCRB1, ZDHHC16, ZDHHC18, ZDHHC3, ZDHHC5, ZDHHC6, ZDHHC7, ZFAND1, ZFAND2B, ZFAND4, ZFC3H1, ZFP28, ZFP30, ZFP36, ZFP37, ZFP62, ZFP69B, ZFP82,
ZFP90, ZFPL1, ZFPM2, ZFYVE16, ZFYVE26, ZFYVE27, ZFYVE9, ZGPAT, ZKSCAN1, ZKSCAN2, ZKSCAN7, ZMAT5, ZMPSTE24, ZMYM2, ZMYM3, ZMYND11, ZMYND12, ZNF106, ZNF121, ZNF132, ZNF133, ZNF142, ZNF143, ZNF146, ZNF16,
ZNF165, ZNF18, ZNF180, ZNF184, ZNF189, ZNF2, ZNF200, ZNF205, ZNF214, ZNF215, ZNF219, ZNF222, ZNF223, ZNF226, ZNF234, ZNF24, ZNF252P, ZNF252P-AS1, ZNF26, ZNF260, ZNF263, ZNF264, ZNF266, ZNF268, ZNF271P,
ZNF274, ZNF275, ZNF276, ZNF284, ZNF3, ZNF300, ZNF302, ZNF304, ZNF317, ZNF32, ZNF326, ZNF333, ZNF33A, ZNF33B, ZNF343, ZNF346, ZNF358, ZNF382, ZNF41, ZNF410, ZNF414, ZNF426, ZNF428, ZNF430, ZNF432,
ZNF436, ZNF441, ZNF460, ZNF462, ZNF470, ZNF48, ZNF480, ZNF484, ZNF485, ZNF490, ZNF501, ZNF502, ZNF507, ZNF510, ZNF512, ZNF513, ZNF514, ZNF518B, ZNF528, ZNF529, ZNF542P, ZNF544, ZNF546, ZNF547, ZNF548,
ZNF562, ZNF566, ZNF568, ZNF572, ZNF573, ZNF574, ZNF576, ZNF579, ZNF582, ZNF583, ZNF584, ZNF585B, ZNF592, ZNF594, ZNF597, ZNF613, ZNF614, ZNF615, ZNF619, ZNF621, ZNF623, ZNF627, ZNF629, ZNF644, ZNF660,
ZNF665, ZNF667, ZNF680, ZNF683, ZNF684, ZNF69, ZNF692, ZNF697, ZNF70, ZNF700, ZNF706, ZNF708, ZNF71, ZNF721, ZNF74, ZNF747, ZNF75A, ZNF761, ZNF764, ZNF770, ZNF772, ZNF776, ZNF780A, ZNF780B, ZNF785,
ZNF786, ZNF787, ZNF791, ZNF793, ZNF8, ZNF800, ZNF804A, ZNF813, ZNF814, ZNF815P, ZNF823, ZNF829, ZNF830, ZNF836, ZNF837, ZNF846, ZNF860, ZNF880, ZNF93, ZNHIT1, ZNHIT3, ZPR1, ZRSR2, ZSCAN16, ZSCAN21,
ZSCAN22, ZSCAN23, ZSCAN30, ZSCAN31, ZSWIM1, ZSWIM2, ZSWIM3, ZSWIM6, ZWINT, ZYX
